RPN2 (Saccharomyces cerevisiae): relations recorded in curated interaction databases

RPN2 interacts with AAC1 (BioGRID) [PMID 12504901]; ADH1 (IntAct) [PMID 16284124]; CCT3 (IntAct) [PMID 19536198]; CCT4 (IntAct) [PMID 16429126]; CCT6 (IntAct) [PMID 16429126, 19536198]; CCT8 (IntAct) [PMID 16429126]; CDC6 (IntAct) [PMID 16429126]; CDC7 (IntAct) [PMID 19013276]; CLN2 (IntAct) [PMID 16429126]; CPA1 (IntAct) [PMID 16429126]; CPA2 (IntAct) [PMID 16429126]; CYC1 (IntAct) [PMID 16284124]; ENO1 (IntAct) [PMID 16284124]; ENO2 (IntAct) [PMID 16284124]; ESS1 (IntAct) [PMID 11805837]; FAS1 (IntAct) [PMID 16429126]; FPR1 (IntAct) [PMID 16284124]; FPR2 (IntAct) [PMID 16554755]; GBP2 (IntAct) [PMID 16429126]; GCN1 (IntAct) [PMID 16429126]; IMD3 (IntAct) [PMID 16429126]; IMP4 (IntAct/BioGRID) [PMID 16429126]; LEU1 (IntAct) [PMID 16284124]; MDN1 (IntAct) [PMID 16429126]; MRPL3 (IntAct) [PMID 16429126].
RPN2 interacts with NMD3 (IntAct) [PMID 16554755]; NPR1 (IntAct) [PMID 16429126]; NPT1 (IntAct) [PMID 16554755]; NSL1 (BioGRID) [PMID 14565975]; OLA1 (IntAct) [PMID 16284124, 16429126]; PAB1 (IntAct) [PMID 16284124]; PDB1 (IntAct) [PMID 16429126]; PGK1 (IntAct) [PMID 16284124]; RAD50 (IntAct) [PMID 16429126]; RFC3 (IntAct) [PMID 11805837]; RFC4 (IntAct) [PMID 11805837]; RPL13A (IntAct) [PMID 16284124]; RPL18A (IntAct) [PMID 16429126]; RPL35A (IntAct) [PMID 16429126]; RPL5 (IntAct) [PMID 16284124]; RPN1 (IntAct/BioGRID) [PMID 9584156, 9741626, 10873636, 14759368, 16284124, 16429126 and 7 more]; RPS2 (IntAct) [PMID 16284124]; RPS27A (IntAct) [PMID 16284124]; RPS3 (IntAct) [PMID 16429126]; SEM1 (IntAct/BioGRID) [PMID 15117943, 15572408, 15610744, 16284124, 16554755]; SKP1 (IntAct) [PMID 16554755]; SMC3 (IntAct) [PMID 16429126]; SSA1 (IntAct/BioGRID) [PMID 16284124, 19536198, 22940862, 23217712]; SSA2 (IntAct/BioGRID) [PMID 16284124, 19536198, 22940862]; TAF6 (IntAct/BioGRID) [PMID 21734642].
RPN2 interacts with TAL1 (IntAct) [PMID 16284124]; TIF1 (IntAct) [PMID 16284124, 16429126]; TOM1 (IntAct/BioGRID) [PMID 16429126, 27552055]; TOP2 (IntAct) [PMID 16429126]; TPK1 (BioGRID) [PMID 16319894]; TRP3 (IntAct) [PMID 16429126]; UBR1 (IntAct/BioGRID) [PMID 10688918].
RPN2 is in a complex with RPN1 (IntAct) [PMID 14681455, 26643069]; SEM1 (IntAct) [PMID 14681455, 26643069].